Organism: Homo sapiens
Source: Harmonizome dataset GeneRIF Biological Term Annotations
Set type: biological term
Association: gene-biological term associations from literature-supported statements describing functions of genes
Measurement: association by literature curation

Genes (55):
- SPP1 (secreted phosphoprotein 1)
- MSTN (myostatin)
- CCR5 (C-C motif chemokine receptor 5)
- HOXD10 (homeobox D10)
- TBX2 (T-box transcription factor 2)
- FOXP3 (forkhead box P3)
- LEPR (leptin receptor)
- FGFR3 (fibroblast growth factor receptor 3)
- TBX3 (T-box transcription factor 3)
- GHRL (ghrelin and obestatin prepropeptide)
- IGF2 (insulin like growth factor 2)
- MUTYH (mutY DNA glycosylase)
- NRAS (NRAS proto-oncogene, GTPase)
- CLEC4M (C-type lectin domain family 4 member M)
- SELE (selectin E)
- CD209 (CD209 molecule)
- TNNT3 (troponin T3, fast skeletal type)
- CDKN2B (cyclin dependent kinase inhibitor 2B)
- ITLN1 (intelectin 1)
- CDKN1A (cyclin dependent kinase inhibitor 1A)
- TPM2 (tropomyosin 2)
- CHN1 (chimerin 1)
- ACTN3 (actinin alpha 3)
- CCR2 (C-C motif chemokine receptor 2)
- IL10 (interleukin 10)
- COCH (cochlin)
- MYOC (myocilin)
- TUBB3 (tubulin beta 3 class III)
- ALCAM (activated leukocyte cell adhesion molecule)
- CDH1 (cadherin 1)
- PHOX2A (paired like homeobox 2A)
- RBP4 (retinol binding protein 4)
- SNCA (synuclein alpha)
- ING2 (inhibitor of growth family member 2)
- CDKN2B-AS1 (CDKN2B and CDKN2A antisense cis and trans regulatory RNA 1)
- MYH3 (myosin heavy chain 3)
- LEP (leptin)
- KIR2DS4 (killer cell immunoglobulin like receptor, two Ig domains and short cytoplasmic tail 4 (gene/pseudogene))
- BRAF (B-Raf proto-oncogene, serine/threonine kinase)
- PRF1 (perforin 1)
- COL18A1 (collagen type XVIII alpha 1 chain)
- HLA-G (major histocompatibility complex, class I, G)
- GJB6 (gap junction protein beta 6)
- GJB2 (gap junction protein beta 2)
- TWIST1 (twist family bHLH transcription factor 1)
- CDKN2A (cyclin dependent kinase inhibitor 2A)
- RHO (rhodopsin)
- MIA (MIA SH3 domain containing)
- MBL2 (mannose binding lectin 2)
- RB1 (RB transcriptional corepressor 1)
- IFNL3 (interferon lambda 3)
- KIF21A (kinesin family member 21A)
- H19 (H19 imprinted maternally expressed transcript)
- TLR2 (toll like receptor 2)
- S100A13 (S100 calcium binding protein A13)

Set: vertical
